Organism: Homo sapiens
Source: Gene Ontology annotations
Aspect: biological process
Evidence codes: ISS sequence or structural similarity

Genes annotated directly (1):
- TCP11L2 (t-complex 11 like 2): involved in, ISS

Further genes annotated to more specific terms (17):
ANXA1, AKIRIN1, PLAT, DDR1, CCN3, SIX1, ROCK1, PRNP, DDIT3, MEGF10, PDGFRB, THBS4, ITGB1BP1, ITGB3, PARVA, MSTN, AAMP

GO term: muscle cell migration
The orderly movement of a muscle cell from one site to another, often during the development of a multicellular organism.
Identifier: GO:0014812
Parent terms: is a cell migration
Child terms with annotated genes: smooth muscle cell migration (9); myoblast migration (8)
